# catechol 1,2-dioxygenase activity

Organism: Candida dubliniensis CD36
Source: Gene Ontology annotations
Aspect: molecular function
Evidence codes: IEA electronic annotation

Catalysis of the reaction: catechol + O2 = cis,cis-muconate.

Genes annotated directly (2):
- CD36_21520 (uncharacterized protein): enables, IEA
- HQD2 (uncharacterized protein): enables, IEA

Identifier: GO:0018576
Parent terms: is a oxidoreductase activity, acting on single donors with incorporation of molecular oxygen, incorporation of two atoms of oxygen
